Phenotype: abolished protein phosphorylation during mitotic G2 phase during cellular response to ionizing radiation
Species: Schizosaccharomyces pombe
Database: PomBase single-locus phenotype annotations
Description: A cellular process phenotype observed in the vegetative growth phase of the life cycle in which the phosphorylation of one or more specific proteins, or of specific protein sites, does not occur during G2 phase of the mitotic cell cycle and during a cellular response to ionizing radiation.
Identifier: FYPO:0004262
Synonyms: abolished protein phosphorylation during cellular response to ionizing radiation during G2 phase of mitotic cell cycle; abolished protein phosphorylation during cellular response to ionizing radiation during mitotic G2 phase; abolished protein phosphorylation during mitotic G2 phase during cellular response to ionizing radiation during vegetative growth; abolished protein phosphorylation during mitotic G2 phase during cellular response to IR; protein phosphorylation abolished during mitotic G2 phase during cellular response to ionizing radiation
Parent terms: is a abolished protein phosphorylation during cellular response to ionizing radiation

Genes whose perturbation gives this phenotype (2):
- hus1 (checkpoint clamp complex protein Hus1): hus1delta (deletion, Western blot assay) PMID:21098122
- rad3 (ATR checkpoint kinase Rad3): rad3delta (deletion, Western blot assay) PMID:21098122
